microRNA set: peptidyl-arginine N-methylation (GO:0035246)
Species: Mus musculus
Database: miEAA, GO Annotations indirect mature

microRNAs (2):
mmu-miR-15a-5p, mmu-miR-425-5p
